Organism: Danio rerio
Source: Gene Ontology annotations
Aspect: biological process
Evidence codes: IGI genetic interaction; IMP mutant phenotype

Genes annotated directly (1):
- yju2 (YJU2 splicing factor homolog): acts upstream of or within, IGI with ZFIN:ZDB-MRPHLNO-090610-4, ZFIN:ZDB-MRPHLNO-120919-1 PMID:22952453; IGI with ZFIN:ZDB-MRPHLNO-120919-1, ZFIN:ZDB-MRPHLNO-120919-2 PMID:22952453; IMP PMID:22952453

GO term: negative regulation of DNA damage response, signal transduction by p53 class mediator
Any process that stops, prevents, or reduces the frequency, rate or extent of the cascade of processes induced by the cell cycle regulator phosphoprotein p53, or an equivalent protein, in response to the detection of DNA damage.
Identifier: GO:0043518
Synonyms: down regulation of DNA damage response, signal transduction by p53 class mediator; down-regulation of DNA damage response, signal transduction by p53 class mediator; downregulation of DNA damage response, signal transduction by p53 class mediator; negative regulation of p53 induced by DNA damage response
Parent terms: is a regulation of DNA damage response, signal transduction by p53 class mediator; is a negative regulation of signal transduction by p53 class mediator
Regulates: negatively regulates DNA damage response, signal transduction by p53 class mediator
